Curated Gene Ontology annotations of one organism
Evidence codes: EXP inferred from experiment; IDA direct assay

molecular adaptor activity (molecular function, GO:0060090)
- Q7X2A1 (BIG2 domain-containing protein): enables, IDA PMID:19581300; enables, EXP PMID:19581300

Organism: Leptospira interrogans serovar Pomona
